Organism: Homo sapiens
Source: Enrichr library Enrichr Users Contributed Lists 2020
Set type: gene lists contributed by users
Resource: https://maayanlab.cloud/Enrichr

Up-regulated or higher (26):
B2M, CALB2, CCL2, CEACAM1, CEACAM5, CEACAM6, CEACAM7, CXCL1, CXCL2, CXCL3, DTX3L, IFITM2, IFITM3, IRF1, JUNB, LYZ, PSG1, PSG3, PSG4, PSG6, PSG7, PSG8, PSG9, SOCS1, TRIM69,
UBE2L6

Gene list: Ribavirin-Down Sars-Cov-2-S7-1
